Dofetilide
Homo sapiens, DSigDB

Evidence: approved drug, ChEMBL activity

Targets (5):
- CYP2C9 (cytochrome P450 family 2 subfamily C member 9)
- CYP2C19 (cytochrome P450 family 2 subfamily C member 19)
- CYP1A2 (cytochrome P450 family 1 subfamily A member 2)
- CYP3A4 (cytochrome P450 family 3 subfamily A member 4)
- CYP2D6 (cytochrome P450 family 2 subfamily D member 6 (gene/pseudogene))
